RMC1 (Homo sapiens): relations recorded in MSigDB transcription factor motif sets

RMC1 has its expression controlled by ELF2; GABPA; GABPB2.